ZNF554 (zinc finger protein 554)
Homo sapiens, ChEA3 tissue library, colon

Content: genes co-expressed with the factor in samples of this tissue

Co-expressed genes (300):
CA5A, ZBTB8A, ZNF793, SLC35E3, CRX, SAG, RPS6KA5, ZNF26, TSPAN10, WDR31, ZBTB8B, AC110926.4, ZNF506, RP11-307A17.2, ZNF713, TMEM192, ZNF850, TRIM72, ZNF665, ZNF383, PGBD4, ZNF8, ZNF382, ZNF347, ZNF426,
MYLK3, NPFFR1, CFAP97D1, GABPB2, ADAMTSL3, MTO1, ATXN3, ZNF766, HELB, TAF8, TMEM212, HNRNPA1P54, ZNF527, SHISA9, FAM228B, PCDHGA6, C5AR2, LRRC57, YIPF4, ZNF70, TRIM73, WDPCP, METTL21A, AGO3, FAM221A,
CTD-2521M24.4, ASB3, CEACAM22P, C15orf40, NANOG, KIAA1328, SSTR2, CCDC122, LIN28A, ZNF891, SLC36A2, CNKSR3, CFAP74, WTIP, KCNJ6, RP11-586D19.1, RP11-570L14.1, DNAAF1, FAM153CP, ZNF445, P2RX5-TAX1BP3, ZNF726, GRAMD4P3, AS3MT, HNRNPA1P40,
CYP3A43, OPA3, USP8, MORN3, TCF23, PKD1L2, CCDC125, TMEM45A, C2orf81, MAB21L3, MPV17L, KCNG4, GEMIN6, ADGRD2, CLN5, ZNF431, LYRM4, TMEM116, NEDD4, LRCH3, SVOP, TTC7B, MLANA, FUT8, IGHVII-30-43,
PRSS27, FTO, AL354828.1, SLC27A5, IRGQ, ATP6V0A2, ASTN2, OLA1P3, FRRS1L, TRMT9B, SCAND2P, XPNPEP3, KYNU, INTU, SEC14L6, ACBD7, RNF115, SLC26A8, CIMIP5, ZSCAN30, KCTD19, RP11-153I24.5, ZNF66, RP4-701O16.5, HTN3,
TERB1, RILPL1, KIF6, NKAP, MCF2L2, MORC4, CYP4F8, RAD51D, ZNF843, ZNF562, KCNB1, KLRD1, KIAA2012, CA5B, AP1M1, ODF2L, RHD, GTF2IRD2, GFOD2, ORAI2, CACNA1A, DENND2C, CTC-539A10.7, RP11-74M13.4, ZNF483,
GOLGA6L22, CYB5R5, ZNF101, FBXO48, STAC2, RP11-124D2.7, FAM227A, OR7D2, SFXN2, AC005176.2, STK33, RILPL2, ZNF791, AC111200.2, HTN1, RP11-231P20.2, RIPPLY3, SCD5, CYSLTR1, ZNF774, AP4S1, CACNG8, NME7, DNAL1, CSPG4P12,
PCDHA9, RP11-331G2.6, RBM22P2, RP11-169L17.3, LYRM7, CYP1A2, RPAP2, TRIM41, ZNF670-ZNF695, YWHAQP5, SLC25A16, RP11-58E21.1, ZNF419, FAM241A, KIR3DX1, FLG2, CDHR4, KCNA7, EYS, CFAP54, RP5-1000K24.2, MAS1, AACS, C12orf76, KPNA5,
SFT2D2, ZNF716, MYCBPAP, ZFP14, ZNF788P, ZNF765, MIPOL1, RP11-77H9.1, ZDHHC15, ABCA13, ZNF283, RP11-536C10.3, ZNF844, CHST12, RP11-624J6.2, FRK, RPP14, ZNF556, AC004813.1, EFCAB12, TRUB2, ORC4, SLC4A5, RIMS2, TRAPPC2,
PCDHGA8, KLF2P4, ZNF490, RNF222, HEMK1, DAND5, LDHAL6CP, GALR1, NRDE2, CFAP92, AC109486.1, ARL10, AC073065.3, AC156455.2, PLEKHD1, TNFRSF9, RP11-111M22.2, GPR82, RP11-15G8.1, FAM221B, AC017081.1, AC017081.3, HAP1, CFAP251, PSMD9,
ADAM32, CATSPER2, TCEANC2, GPALPP1, NIFKP4, SLC4A8, PRND, HYPK, CCDC30, SLC19A4P, PTGR2, ZNF583, CTC-281F24.3, ZNF667, VWA5B1, C2orf92, MTRFR, ATP9B, PDE6A, CCDC144A, PCDHA4, SOD2, SLC7A14, CFAP107, AL023806.1,
TYW5, TOGARAM2, ZBTB25, ST3GAL2, TMEM78, LAMB4, CATSPERG, DMC1, E2F3P2, OLAH, PLA2G2C, ZNF99, CCL16, AF111168.1, IMPG2, AP006285.1, AP006285.2, CCDC27, XKR4, HERC2P5, SCAI, TCTN1, IDO2, SLC36A3, ASB18
